luteinizing hormone signaling pathway
Homo sapiens, Rat Genome Database Pathway Ontology annotations

Lutenizing hormone signaling is important for the normal development and function of the ovaries and testes. It acts synergistically with the follicle-stimulating hormone.

Identifier: PW:0001070
Parent terms: is a peptide and protein hormone signaling pathway
Evidence codes: EXP inferred from experiment

Genes annotated directly: EXP from SMPDB (11):
- GNB1 (G protein subunit beta 1)
- ADCY2 (adenylate cyclase 2)
- GNG12 (G protein subunit gamma 12)
- CREB1 (cAMP responsive element binding protein 1)
- CGA (glycoprotein hormones, alpha polypeptide)
- GNAS (GNAS complex locus)
- LHB (luteinizing hormone subunit beta)
- PRKACB (protein kinase cAMP-activated catalytic subunit beta)
- ESR1 (estrogen receptor 1)
- PPP1CA (protein phosphatase 1 catalytic subunit alpha)
- LHCGR (luteinizing hormone/choriogonadotropin receptor)
